# SPI1 (Spi-1 proto-oncogene) (part 15 of 15)

Organism: Homo sapiens
Source: GTRD 20.06
Method: at least one ChIP-seq meta-cluster of the factor in the promoter, -1000 to +100 bp from the transcription start site

Bound genes, continued:
TGILR, TGM1, TGM2, TGM3, TGM4, TGM5, TGM7, TGOLN2, TGS1, TH2LCRR, THADA, THAP1, THAP10, THAP11, THAP12, THAP12P8, THAP2, THAP3, THAP4, THAP5, THAP6, THAP7, THAP7-AS1, THAP8, THAP9,
THAP9-AS1, THBD, THBS1, THBS2, THBS3, THBS3-AS1, THBS4, THBS4-AS1, THEM4, THEM5, THEM6, THEMIS, THEMIS2, THG1L, THNSL1, THNSL2, THOC1, THOC2, THOC3, THOC5, THOC6, THOC7, THOC7-AS1, THOP1, THPO,
THRA, THRAP3, THRAP3P1, THRAP3P2, THRB, THRIL, THRSP, THSD1, THSD4, THSD4-AS1, THSD7A, THSD7B, THTPA, THUMPD1, THUMPD2, THUMPD3, THUMPD3-AS1, THY1, THYN1, TIA1, TIAF1, TIAL1, TIALD, TIAM1, TIAM2,
TICAM1, TICAM2, TICRR, TIE1, TIFA, TIFAB, TIFAB-AS1, TIGAR, TIGD1, TIGD2, TIGD3, TIGD4, TIGD5, TIGD6, TIGD7, TIGIT, TILRLS, TIMCC, TIMD4, TIMELESS, TIMM10, TIMM10B, TIMM13, TIMM17A, TIMM17B,
TIMM21, TIMM22, TIMM23, TIMM23B, TIMM29, TIMM44, TIMM50, TIMM8A, TIMM8B, TIMM9, TIMMDC1, TIMP1, TIMP2, TIMP3, TIMP4, TINAG, TINAGL1, TINCR, TINF2, TIPARP, TIPE1, TIPE2, TIPE3, TIPIN, TIPRL,
TIRAP, TIRAP-AS1, TJAP1, TJP1, TJP2, TJP3, TK1, TK2, TKFC, TKT, TKTL1, TKTL2, TLCD1, TLCD2, TLCD3A, TLCD3B, TLCD4, TLCD4-RWDD3, TLCD5, TLDC2, TLE1, TLE2, TLE3, TLE4, TLE5,
TLE6, TLE7, TLK1, TLK2, TLK2P1, TLK2P2, TLL1, TLL2, TLN1, TLN2, TLN2-AS2, TLNRD1, TLR1, TLR10, TLR12P, TLR2, TLR3, TLR4, TLR5, TLR6, TLR7, TLR8, TLR9, TLX1, TLX1NB,
TLX2, TLX3, TM2D1, TM2D2, TM2D3, TM4SF1, TM4SF1-AS1, TM4SF18, TM4SF19, TM4SF19-AS1, TM4SF20, TM4SF4, TM4SF5, TM6SF1, TM7SF2, TM7SF3, TM9SF1, TM9SF2, TM9SF3, TM9SF4, TMA16, TMA7, TMA7B, TMBIM1, TMBIM4,
TMBIM6, TMBIM7P, TMC1, TMC2, TMC4, TMC5, TMC5-AS1, TMC6, TMC7, TMC8, TMCC1, TMCC1-DT, TMCC2, TMCC3, TMCO1, TMCO2, TMCO4, TMCO5A, TMCO6, TMED1, TMED10, TMED2, TMED3, TMED4, TMED5,
TMED6, TMED7, TMED7-TICAM2, TMED8, TMED9, TMEFF1, TMEFF2, TMEM100, TMEM101, TMEM102, TMEM105, TMEM106A, TMEM106B, TMEM106C, TMEM107, TMEM108, TMEM109, TMEM109-DT, TMEM11, TMEM11-DT, TMEM114, TMEM115, TMEM116, TMEM117, TMEM119,
TMEM120A, TMEM120B, TMEM121, TMEM121B, TMEM123, TMEM123-DT, TMEM125, TMEM126A, TMEM126B, TMEM127, TMEM128, TMEM129, TMEM130, TMEM131, TMEM131L, TMEM132A, TMEM132B, TMEM132D-AS1, TMEM132D-AS2, TMEM132E, TMEM132E-DT, TMEM134, TMEM135, TMEM138, TMEM139,
TMEM140, TMEM141, TMEM143, TMEM144, TMEM145, TMEM147, TMEM147-AS1, TMEM14A, TMEM14B, TMEM14B-DT, TMEM14C, TMEM150A, TMEM150B, TMEM150C, TMEM151B, TMEM154, TMEM156, TMEM158, TMEM160, TMEM161A, TMEM161B, TMEM161B-DT, TMEM163, TMEM164, TMEM165,
TMEM167A, TMEM167B, TMEM167B-DT, TMEM168, TMEM169, TMEM17, TMEM170A, TMEM170B, TMEM171, TMEM175, TMEM176A, TMEM176B, TMEM177, TMEM178A, TMEM179, TMEM179B, TMEM18, TMEM18-DT, TMEM181, TMEM182, TMEM183A, TMEM183AP1, TMEM183BP, TMEM184A, TMEM184B,
TMEM184B-AS1, TMEM184C, TMEM185A, TMEM185B, TMEM186, TMEM187, TMEM190, TMEM191A, TMEM191B, TMEM191C, TMEM192, TMEM196, TMEM198, TMEM198B, TMEM200A, TMEM200B, TMEM200C, TMEM201, TMEM202, TMEM203, TMEM204, TMEM205, TMEM207, TMEM208, TMEM209,
TMEM212, TMEM213, TMEM214, TMEM215, TMEM216, TMEM217, TMEM218, TMEM219, TMEM220, TMEM220-AS1, TMEM221, TMEM222, TMEM223, TMEM229A, TMEM229B, TMEM230, TMEM231, TMEM232, TMEM233, TMEM234, TMEM235, TMEM236, TMEM237, TMEM238, TMEM238L,
TMEM239, TMEM240, TMEM242, TMEM243, TMEM244, TMEM245, TMEM246-AS1, TMEM248, TMEM25, TMEM250, TMEM252, TMEM253, TMEM254, TMEM255A, TMEM255B, TMEM256, TMEM258, TMEM259, TMEM26, TMEM26-AS1, TMEM260, TMEM263, TMEM263-DT, TMEM265, TMEM266,
TMEM266-AS1, TMEM267, TMEM268, TMEM269, TMEM271, TMEM272, TMEM273, TMEM274P, TMEM277P, TMEM30A-DT, TMEM30CP, TMEM33, TMEM35A, TMEM35B, TMEM37, TMEM38A, TMEM38B, TMEM38BP1, TMEM39A, TMEM39B, TMEM40, TMEM41A, TMEM41B, TMEM42, TMEM43,
TMEM44, TMEM45A, TMEM45B, TMEM50A, TMEM50B, TMEM51, TMEM51-AS1, TMEM51-AS2, TMEM52, TMEM52B, TMEM53, TMEM54, TMEM59, TMEM59L, TMEM60, TMEM62, TMEM63A, TMEM63B, TMEM63C, TMEM64, TMEM65, TMEM67, TMEM68, TMEM69, TMEM70,
TMEM71, TMEM72, TMEM72-AS1, TMEM74, TMEM74B, TMEM78, TMEM79, TMEM80, TMEM81, TMEM82, TMEM86A, TMEM86B, TMEM87A, TMEM87B, TMEM8B, TMEM9, TMEM91, TMEM92, TMEM94, TMEM97, TMEM97P1, TMEM98, TMEM9B, TMF1, TMIE,
TMIGD1, TMIGD2, TMIGD3, TMLHE, TMOD1, TMOD2, TMOD3, TMOD4, TMPO, TMPO-AS1, TMPOP2, TMPPE, TMPRSS11A, TMPRSS11BNL, TMPRSS11CP, TMPRSS11D, TMPRSS11E, TMPRSS11F, TMPRSS11GP, TMPRSS12, TMPRSS13, TMPRSS15, TMPRSS3, TMPRSS4, TMPRSS5,
TMPRSS6, TMPRSS7, TMPRSS9, TMSB10, TMSB15A, TMSB15B, TMSB4X, TMSB4XP3, TMSB4XP4, TMT1A, TMT1B, TMTC1, TMTC2, TMTC3, TMTC4, TMUB1, TMUB2, TMX1, TMX2, TMX2-CTNND1, TMX3, TMX4, TNC, TNF, TNFAIP1,
TNFAIP2, TNFAIP3, TNFAIP6, TNFAIP8, TNFRSF10A, TNFRSF10A-DT, TNFRSF10B, TNFRSF10B-AS1, TNFRSF10C, TNFRSF10D, TNFRSF11A, TNFRSF12A, TNFRSF13C, TNFRSF14, TNFRSF18, TNFRSF19, TNFRSF1A, TNFRSF1B, TNFRSF21, TNFRSF25, TNFRSF4, TNFRSF6B, TNFRSF8, TNFRSF9, TNFSF10,
TNFSF11, TNFSF12, TNFSF12-TNFSF13, TNFSF13, TNFSF13B, TNFSF14, TNFSF15, TNFSF18, TNFSF4, TNFSF8, TNFSF9, TNIK, TNIP1, TNIP2, TNIP3, TNK1, TNK2, TNKS, TNKS2, TNKS2-DT, TNMD, TNN, TNNC1, TNNC2, TNNI1,
TNNI2, TNNI3, TNNI3K, TNNT1, TNNT2, TNNT3, TNP2, TNPO1, TNPO1P1, TNPO2, TNPO3, TNR, TNRC18, TNRC6A, TNRC6B, TNRC6C, TNRC6C-AS1, TNS1, TNS1-AS1, TNS2, TNS2-AS1, TNS3, TNS4, TNXB, TOB1,
TOB1-AS1, TOB2, TOE1, TOGARAM1, TOGARAM2, TOLLIP, TOLLIP-DT, TOM1, TOM1L1, TOM1L2, TOMM20, TOMM20L, TOMM20P3, TOMM22, TOMM22P4, TOMM34, TOMM40, TOMM40L, TOMM5, TOMM6, TOMM7, TOMM70, TONSL, TOP1, TOP1MT,
TOP2A, TOP2B, TOP3A, TOP3B, TOP6BL, TOPBP1, TOPORS, TOR1A, TOR1AIP1, TOR1AIP2, TOR1B, TOR2A, TOR3A, TOR4A, TOX, TOX-DT, TOX2, TOX3, TOX4, TOX4P1, TP53, TP53BP1, TP53BP2, TP53I11, TP53I13,
TP53I3, TP53INP1, TP53INP2, TP53RK, TP53TG1, TP53TG3GP, TP53TG5, TP63, TP73, TPBG, TPBGL, TPCN1, TPCN2, TPD52, TPD52L1, TPD52L2, TPGS1, TPGS2, TPH1, TPH2, TPI1, TPI1P2, TPK1, TPM1, TPM2,
TPM3, TPM3P9, TPM4, TPMT, TPMTP4, TPO, TPP1, TPP2, TPPP2, TPPP3, TPR, TPRA1, TPRG1, TPRG1L, TPRG1LP1, TPRKB, TPRKBP2, TPRN, TPRXL, TPSAB1, TPSD1, TPSG1, TPSP2, TPST1, TPST2,
TPT1, TPT1P5, TPTE2-AS1, TPTEP1, TPX2, TRA2A, TRA2B, TRABD, TRABD-AS1, TRABD2B, TRAC, TRADD, TRAF1, TRAF2, TRAF3, TRAF3IP2, TRAF3IP2-AS1, TRAF3IP3, TRAF4, TRAF5, TRAF6, TRAF7, TRAFD1, TRAIP, TRAJ1,
TRAJ10, TRAJ11, TRAJ12, TRAJ13, TRAJ14, TRAJ16, TRAJ17, TRAJ18, TRAJ19, TRAJ20, TRAJ21, TRAJ22, TRAJ23, TRAJ25, TRAJ26, TRAJ27, TRAJ28, TRAJ29, TRAJ3, TRAJ30, TRAJ31, TRAJ32, TRAJ33, TRAJ35, TRAJ37,
TRAJ39, TRAJ4, TRAJ41, TRAJ42, TRAJ44, TRAJ45, TRAJ46, TRAJ47, TRAJ5, TRAJ50, TRAJ51, TRAJ52, TRAJ53, TRAJ54, TRAJ55, TRAJ56, TRAJ57, TRAJ59, TRAJ6, TRAJ60, TRAJ7, TRAJ8, TRAJ9, TRAK1, TRAK2,
TRAM1, TRAM1L1, TRAM2, TRAM2-AS1, TRANK1, TRAP1, TRAPPC1, TRAPPC10, TRAPPC11, TRAPPC12, TRAPPC13, TRAPPC14, TRAPPC2, TRAPPC2B, TRAPPC2L, TRAPPC3, TRAPPC3L, TRAPPC4, TRAPPC5, TRAPPC6A, TRAPPC6B, TRAPPC8, TRAPPC9, TRAT1, TRAV1-1,
TRAV1-2, TRAV10, TRAV12-1, TRAV12-2, TRAV12-3, TRAV13-1, TRAV13-2, TRAV14DV4, TRAV16, TRAV17, TRAV18, TRAV19, TRAV2, TRAV20, TRAV21, TRAV22, TRAV23DV6, TRAV24, TRAV25, TRAV26-1, TRAV26-2, TRAV27, TRAV29DV5, TRAV3, TRAV30,
TRAV31, TRAV32, TRAV33, TRAV34, TRAV35, TRAV36DV7, TRAV38-2DV8, TRAV39, TRAV40, TRAV41, TRAV5, TRAV6, TRAV8-2, TRAV8-3, TRAV8-4, TRAV8-6, TRAV9-2, TRBC1, TRBC2, TRBJ1-3, TRBJ1-4, TRBJ1-5, TRBJ1-6, TRBJ2-1, TRBJ2-2,
TRBJ2-2P, TRBJ2-3, TRBJ2-4, TRBJ2-5, TRBJ2-6, TRBV11-3, TRBV12-1, TRBV12-2, TRBV12-3, TRBV12-4, TRBV12-5, TRBV13, TRBV14, TRBV15, TRBV16, TRBV17, TRBV18, TRBV19, TRBV2, TRBV20-1, TRBV21-1, TRBV21OR9-2, TRBV24-1, TRBV24OR9-2, TRBV25-1,
TRBV25OR9-2, TRBV26OR9-2, TRBV27, TRBV28, TRBV29-1, TRBV29OR9-2, TRBV30, TRBV5-1, TRBV5-3, TRBV5-4, TRBV5-5, TRBV5-6, TRBV5-7, TRBV6-1, TRBV6-3, TRBV6-4, TRBV6-5, TRBV6-6, TRBV6-7, TRBV6-8, TRBV7-2, TRBV7-3, TRBV7-4, TRBV7-5, TRBV7-6,
TRBV7-7, TRBV8-1, TRBVA, TRBVB, TRCG1P, TRCR1, TRD-AS1, TRDD2, TRDD3, TRDJ1, TRDJ3, TRDJ4, TRDMT1, TRDN, TRDN-AS1, TRDV1, TRDV2, TRDV3, TREM1, TREM2, TREML1, TREML2, TREML4, TRERF1, TREX1,
TREX2, TRG-AS1, TRGC1, TRGC2, TRGJ1, TRGJ2, TRGJP, TRGJP1, TRGJP2, TRGV1, TRGV10, TRGV11, TRGV2, TRGV3, TRGV4, TRGV5, TRGV5P, TRGV7, TRGV8, TRGV9, TRGVB, TRH, TRHDE, TRHR, TRIAP1,
TRIB1, TRIB2, TRIB3, TRIM10, TRIM11, TRIM11-AS1, TRIM13, TRIM14, TRIM15, TRIM16, TRIM16L, TRIM17, TRIM2, TRIM21, TRIM22, TRIM23, TRIM24, TRIM25, TRIM26, TRIM27, TRIM28, TRIM29, TRIM3, TRIM31, TRIM31-AS1,
TRIM32, TRIM33, TRIM34, TRIM35, TRIM36, TRIM37, TRIM38, TRIM39, TRIM4, TRIM40, TRIM41, TRIM42, TRIM43CP, TRIM44, TRIM45, TRIM46, TRIM47, TRIM49D2, TRIM5, TRIM50, TRIM51G, TRIM52, TRIM53CP, TRIM55, TRIM56,
TRIM58, TRIM59, TRIM59-IFT80, TRIM6, TRIM6-TRIM34, TRIM60P19, TRIM61, TRIM62, TRIM65, TRIM66, TRIM67, TRIM67-AS1, TRIM68, TRIM69, TRIM7, TRIM71, TRIM72, TRIM77, TRIM8, TRIM9, TRIML1, TRIO, TRIOBP, TRIP10, TRIP11,
TRIP12, TRIP13, TRIP4, TRIP6, TRIQK, TRIR, TRIT1, TRMO, TRMT1, TRMT10A, TRMT10B, TRMT10BP1, TRMT10C, TRMT11, TRMT112, TRMT112P5, TRMT112P8, TRMT13, TRMT1L, TRMT2A, TRMT2B, TRMT44, TRMT5, TRMT6, TRMT61A,
TRMT61B, TRMT9B, TRMU, TRNAU1AP, TRNP1, TRNT1, TRO, TROAP, TRPA1, TRPC1, TRPC2, TRPC3, TRPC4, TRPC4AP, TRPC5OS, TRPC6, TRPC6P10, TRPC6P5, TRPC6P7, TRPC6P8, TRPC6P9, TRPC7, TRPM1, TRPM2, TRPM3,
TRPM4, TRPM6, TRPM7, TRPM8, TRPS1, TRPS1-AS1, TRPT1, TRPV1, TRPV2, TRPV3, TRPV4, TRPV5, TRPV6, TRRAP, TRUB1, TRUB2, TSACC, TSBP1, TSC1, TSC2, TSC22D1, TSC22D1-AS1, TSC22D2, TSC22D3, TSC22D4,
TSEN15, TSEN2, TSEN34, TSEN54, TSFM, TSG101, TSGA10, TSGA10IP, TSGA13, TSHR, TSHZ1, TSHZ2, TSHZ3, TSKS, TSKU, TSKU-AS1, TSLIG1, TSLIG2, TSLIG3B, TSLIG3C, TSLP, TSN, TSNARE1, TSNAX, TSNAX-DISC1,
TSNAX-DT, TSNAXIP1, TSPAN1, TSPAN10, TSPAN11, TSPAN12, TSPAN13, TSPAN14, TSPAN15, TSPAN16, TSPAN17, TSPAN18, TSPAN18-AS1, TSPAN19, TSPAN2, TSPAN3, TSPAN31, TSPAN32, TSPAN33, TSPAN4, TSPAN5, TSPAN6, TSPAN7, TSPAN8, TSPAN9,
TSPAN9-IT1, TSPEAR, TSPEAR-AS1, TSPO, TSPO2, TSPOAP1, TSPOAP1-AS1, TSPY26P, TSPYL1, TSPYL2, TSPYL4, TSR1, TSR2, TSR3, TSSC2, TSSC4, TSSK1B, TSSK2, TSSK3, TSSK4, TSSK6, TST, TSTD1, TSTD2, TSTD3,
TTBK1, TTBK2, TTC1, TTC12, TTC12-DT, TTC13, TTC14, TTC14-DT, TTC16, TTC17, TTC19, TTC21A, TTC21B, TTC22, TTC23, TTC23-AS1, TTC23L, TTC23L-AS1, TTC24, TTC27, TTC28, TTC28-AS1, TTC29, TTC3, TTC3-AS1,
TTC31, TTC32, TTC33, TTC36, TTC36-AS1, TTC38, TTC39A, TTC39A-AS1, TTC39B, TTC39C, TTC39C-AS1, TTC39DP, TTC4, TTC41P, TTC5, TTC6, TTC7A, TTC7B, TTC7B-AS1, TTC7B-AS2, TTC8, TTC9, TTC9-DT, TTC9B, TTC9C,
TTF1, TTF2, TTI1, TTI2, TTK, TTL, TTLL1, TTLL1-AS1, TTLL10, TTLL11, TTLL11-IT1, TTLL12, TTLL13, TTLL2, TTLL3, TTLL4, TTLL5, TTLL6, TTLL7, TTLL7-IT1, TTLL8, TTLL9, TTN, TTPA, TTPAL,
TTR, TTTY10, TTTY14, TTTY15, TTYH1, TTYH2, TTYH3, TUB, TUBA1A, TUBA1B, TUBA1C, TUBA3FP, TUBA4A, TUBA4B, TUBA8, TUBAL3, TUBAP1, TUBAP11, TUBAP12, TUBAP13, TUBAP14, TUBAP15, TUBAP4, TUBB, TUBB1,
TUBB2A, TUBB2B, TUBB2BP1, TUBB3, TUBB3P1, TUBB4A, TUBB4B, TUBB4BP2, TUBB4BP4, TUBB4BP6, TUBB6, TUBB6P1, TUBB8, TUBB8P1, TUBB8P3, TUBB8P4, TUBB8P6, TUBBP1, TUBD1, TUBE1, TUBG1, TUBG2, TUBGCP2, TUBGCP3, TUBGCP4,
TUBGCP5, TUBGCP6, TUFM, TUFMP1, TUFT1, TUG1, TULP1, TULP2, TULP3, TULP4, TUSC1, TUSC2, TUSC3, TUSC7, TUT1, TUT4, TUT7, TVP23A, TVP23B, TVP23BP3, TVP23C, TVP23C-CDRT4, TVP23CP1, TVP23CP3, TWF1,
TWF2, TWF2-DT, TWIST1, TWIST2, TWNK, TWSG1, TWSG1-DT, TXK, TXLNA, TXLNB, TXLNG, TXLNGY, TXN, TXN2, TXNDC11, TXNDC12, TXNDC12-AS1, TXNDC15, TXNDC16, TXNDC17, TXNDC2, TXNDC5, TXNDC8, TXNDC9, TXNDC9P1,
TXNIP, TXNL1, TXNL1P1, TXNL4A, TXNL4B, TXNRD1, TXNRD1-AS1, TXNRD2, TXNRD3, TYK2, TYMP, TYMS, TYMSP1, TYR, TYRO3, TYROBP, TYRP1, TYSND1, TYW1, TYW1B, TYW2, TYW3, TYW5, TZMP1, U2AF1L4,
U2AF2, U2SURP, U2SURP-AS1, U3, U4, U47924.1, U47924.2, U6, U62317.1, U62631.1, U7, U73169.1, U8, U91324.1, U91328.2, U95743.1, UACA, UAP1, UAP1L1, UBA1, UBA2, UBA3, UBA5, UBA52, UBA6,
UBA6-DT, UBA7, UBAC1, UBAC2, UBAC2-AS1, UBALD1, UBALD2, UBAP1, UBAP1L, UBAP2, UBAP2L, UBASH3A, UBASH3B, UBB, UBBP4, UBC, UBD, UBE2A, UBE2B, UBE2C, UBE2CP2, UBE2D1, UBE2D2, UBE2D3, UBE2D4,
UBE2E1, UBE2E2, UBE2E2-DT, UBE2E3, UBE2F, UBE2F-SCLY, UBE2G1, UBE2G2, UBE2H, UBE2I, UBE2I-AS1, UBE2J1, UBE2J2, UBE2K, UBE2L3, UBE2L5, UBE2L6, UBE2M, UBE2N, UBE2O, UBE2Q1, UBE2Q1-AS1, UBE2Q2, UBE2Q2P1, UBE2Q2P13,
UBE2Q2P2, UBE2Q2P9, UBE2QL1, UBE2R2, UBE2R2-AS1, UBE2S, UBE2T, UBE2U, UBE2V1, UBE2V1P12, UBE2V1P4, UBE2V1P6, UBE2V1P7, UBE2V2, UBE2V2P1, UBE2W, UBE2Z, UBE3A, UBE3B, UBE3C, UBE3D, UBE4A, UBE4B, UBFD1, UBIAD1,
UBL3, UBL4A, UBL5, UBL5P1, UBL7, UBL7-DT, UBLCP1, UBN1, UBN2, UBOX5, UBOX5-AS1, UBP1, UBQLN1, UBQLN1-AS1, UBQLN2, UBQLN4, UBR1, UBR2, UBR3, UBR4, UBR5, UBR7, UBTD1, UBTD2, UBTF,
UBTFL6, UBTFL9, UBXN1, UBXN10, UBXN10-AS1, UBXN11, UBXN2A, UBXN2B, UBXN4, UBXN6, UBXN7, UBXN7-AS1, UBXN8, UCA1, UCHL1, UCHL3, UCHL5, UCK1, UCK2, UCKL1, UCMA, UCN2, UCP1, UCP2, UCP3,
UEVLD, UFC1, UFD1, UFD1-AS1, UFL1, UFM1, UFSP1, UFSP2, UGCG, UGDH, UGDH-AS1, UGGT1, UGGT2, UGP2, UGT1A1, UGT1A12P, UGT1A9, UGT2A1, UGT2A3, UGT2B15, UGT2B17, UGT2B4, UGT2B7, UGT3A1, UGT3A2,
UGT8, UHMK1, UHRF1, UHRF2, UICLM, UIMC1, ULBP1, ULBP2, ULK1, ULK2, ULK3, ULK4, UMAD1, UMLILO, UMOD, UMODL1, UMODL1-AS1, UMPS, UNC119, UNC119B, UNC13A, UNC13B, UNC13C, UNC13D, UNC45A,
UNC45B, UNC50, UNC5A, UNC5B, UNC5B-AS1, UNC5C, UNC5CL, UNC5D, UNC79, UNC80, UNC93A, UNC93B1, UNC93B5, UNG, UNK, UNKL, UNKL-AS1, UPB1, UPF1, UPF2, UPF3A, UPF3B, UPK1B, UPK2, UPK3B,
UPP1, UPP2, UPRT, UQCC1, UQCC2, UQCC3, UQCC4, UQCC5, UQCC6, UQCR10, UQCR11, UQCRB, UQCRB-AS1, UQCRBP2, UQCRC1, UQCRC2, UQCRC2P1, UQCRFS1, UQCRFS1-DT, UQCRH, UQCRHP1, UQCRQ, URAHP, URB1, URB2,
URGCP, URGCP-MRPS24, URI1, URM1, UROC1, UROD, UROS, USB1, USE1, USF1, USF1P1, USF2, USF3, USH1C, USH1G, USH2A, USH2A-AS2, USHBP1, USO1, USP1, USP10, USP11, USP12, USP13, USP14,
USP15, USP16, USP17L18, USP17L24, USP19, USP2, USP2-AS1, USP20, USP21, USP22, USP24, USP24P1, USP25, USP26, USP27X, USP27X-DT, USP28, USP3, USP3-AS1, USP30, USP31, USP32, USP32P1, USP33, USP34,
USP34-DT, USP35, USP36, USP37, USP38, USP38-DT, USP39, USP4, USP40, USP41P, USP42, USP43, USP44, USP45, USP46, USP46-DT, USP47, USP48, USP49, USP5, USP50, USP51, USP53, USP54, USP6,
USP6NL, USP6NL-AS1, USP7, USP7-AS1, USP7P1, USP8, USP9X, USPL1, UST, UTF1, UTP11, UTP14A, UTP14C, UTP15, UTP18, UTP20, UTP23, UTP25, UTP3, UTP4, UTP6, UTRN, UTS2, UTS2B, UTS2R,
UTY, UVRAG, UVSSA, UXS1, UXT, UXT-AS1, VAC14, VAMP1, VAMP2, VAMP3, VAMP4, VAMP5, VAMP7, VAMP8, VANGL1, VANGL2, VAPA, VAPB, VARS1, VARS2, VASH1, VASH2, VASN, VASP, VAT1,
VAT1L, Vault, Vault-3, VAV1, VAV2, VAV3, VAV3-AS1, VAX1, VBP1, VCAM1, VCAN, VCAN-AS1, VCF1, VCF2, VCL, VCP, VCPIP1, VCPKMT, VCX3B, VDAC1, VDAC1P13, VDAC1P9, VDAC2, VDAC2P4, VDAC3,
VDR, VEGFA, VEGFB, VEGFC, VENTX, VENTXP1, VEPH1, VESTAR, VEZF1, VEZT, VGF, VGLL1, VGLL2, VGLL3, VGLL4, VHL, VIL1, VILL, VIM, VIM-AS1, VIM2P, VIP, VIPAS39, VIPR1, VIPR2,
VIRMA, VIRMA-DT, VIT, VKORC1, VKORC1L1, VLDLR, VLDLR-AS1, VMA12, VMA21, VMA22, VMAC, VMO1, VMP1, VN1R1, VN1R103P, VN1R105P, VN1R106P, VN1R108P, VN1R12P, VN1R13P, VN1R18P, VN1R20P, VN1R31P, VN1R32P, VN1R46P,
VN1R68P, VN1R70P, VN1R90P, VN2R10P, VNN1, VNN2, VNN3P, VOPP1, VPREB1, VPS11, VPS13A, VPS13A-AS1, VPS13B, VPS13B-DT, VPS13C, VPS13D, VPS16, VPS18, VPS25, VPS26A, VPS26B, VPS26BP1, VPS26C, VPS26CP1, VPS28,
VPS29, VPS33A, VPS33B, VPS33B-DT, VPS35, VPS35L, VPS36, VPS37A, VPS37B, VPS37C, VPS37D, VPS39, VPS41, VPS45, VPS4A, VPS4B, VPS50, VPS51, VPS51P10, VPS51P11, VPS51P13, VPS51P14, VPS51P18, VPS51P5, VPS52,
VPS53, VPS54, VPS72, VPS8, VPS9D1, VPS9D1-AS1, VRK1, VRK2, VRK3, VRTN, VSIG1, VSIG10, VSIG10L, VSIG2, VSIG4, VSIG8, VSIR, VSNL1, VSTM1, VSTM2A, VSTM2A-OT1, VSTM2L, VSTM4, VSX1, VSX2,
VTA1, VTA1P1, VTCN1, VTI1A, VTI1B, VTN, VTRNA1-1, VTRNA1-2, VTRNA1-3, VTRNA2-1, VTRNA2-2P, VWA1, VWA2, VWA3A, VWA3B, VWA5A, VWA5B1, VWA5B2, VWA7, VWA8, VWA8-AS1, VWC2, VWC2L, VWC2L-IT1, VWCE,
VWDE, VWF, VWFP1, VXN, WAC, WAPL, WAPL-DT, WARS1, WARS1P1, WARS2, WARS2-AS1, WARS2P1, WAS, WASF1, WASF1P1, WASF2, WASF3, WASH2P, WASH3P, WASHC2A, WASHC2C, WASHC2FP, WASHC3, WASHC4, WASHC5,
WASHC5-AS1, WASL, WASL-DT, WBP1, WBP11, WBP1LP5, WBP2, WBP2NL, WBP2P1, WBP4, WDCP, WDFY1, WDFY2, WDFY3, WDFY3-AS1, WDFY3-AS2, WDFY4, WDHD1, WDPCP, WDR1, WDR11, WDR11-DT, WDR12, WDR13, WDR17,
WDR18, WDR19, WDR20, WDR24, WDR25, WDR26, WDR27, WDR3, WDR31, WDR33, WDR35, WDR35-DT, WDR36, WDR37, WDR38, WDR4, WDR41, WDR43, WDR44, WDR45, WDR45B, WDR46, WDR47, WDR48, WDR49,
WDR5, WDR53, WDR53P1, WDR54, WDR55, WDR59, WDR5B, WDR5B-DT, WDR6, WDR62, WDR64, WDR7, WDR7-OT1, WDR70, WDR70P1, WDR72, WDR73, WDR74, WDR75, WDR76, WDR77, WDR81, WDR82, WDR83, WDR83OS,
WDR86, WDR86-AS1, WDR87, WDR87BP, WDR89, WDR90, WDR91, WDR93, WDR97, WDSUB1, WDTC1, WEE1, WEE2, WEE2-AS1, WEE2P1, WFDC1, WFDC10B, WFDC11, WFDC12, WFDC13, WFDC2, WFDC21P, WFDC3, WFDC5, WFDC6,
WFDC9, WFIKKN1, WFS1, WHAMM, WHAMMP4, WHR1, WHRN, WHSC1L2P, WIF1, WIPF1, WIPF2, WIPI1, WIPI2, WIZ, WLS, WNK1, WNK2, WNK3, WNK4, WNT1, WNT10A, WNT10B, WNT11, WNT16, WNT2,
WNT2B, WNT3, WNT4, WNT5A, WNT5A-AS1, WNT5B, WNT6, WNT7A, WNT7B, WNT8A, WNT8B, WNT9A, WNT9B, WRAP53, WRAP73, WRN, WRNIP1, WSB1, WSB2, WSCD1, WSCD2, WT1, WT1-AS, WTAP, WTAPP1,
WTIP, WWC1, WWC2, WWC2-AS1, WWC2-AS2, WWC3, WWOX, WWOX-AS1, WWOX-AS2, WWP1, WWP1-AS1, WWP2, WWTR1, WWTR1-AS1, XAB2, XAF1, XBP1, XCL2, XCR1, XDH, XG, XIAP, XIRP1, XIRP2, XIST,
XK, XKR4, XKR5, XKR6, XKR7, XKR8, XKR9, XKRX, XNDC1N, XPA, XPC, XPNPEP1, XPNPEP2, XPNPEP3, XPO1, XPO4, XPO5, XPO6, XPO7, XPOT, XPOTP1, XPR1, XRCC1, XRCC2, XRCC3,
XRCC4, XRCC5, XRCC6, XRCC6P2, XRCC6P4, XRN1, XRN2, XRRA1, XTBD1, XXYLT1, XXYLT1-AS1, XXYLT1-AS2, XYLB, XYLT1, XYLT2, YAE1, YAE1-DT, YAF2, YAP1, YAP1-DT, YAP1P3, YARS1, YARS2, YBEY, YBX1,
YBX1P4, YBX1P9, YBX2, YBX3, YDJC, YEATS2, YEATS4, YES1, YIF1A, YIF1B, YIPF1, YIPF2, YIPF3, YIPF4, YIPF5, YIPF6, YIPF7, YJEFN3, YJU2, YJU2B, YKT6, YLPM1, YME1L1, YME1L1P2, YOD1,
YPEL1, YPEL2, YPEL3, YPEL3-DT, YPEL4, YPEL5, YPEL5P2, YRDC, YRDCP3, YTHDC1, YTHDC2, YTHDF1, YTHDF2, YTHDF3, YTHDF3P1, YWHAB, YWHAE, YWHAEP4, YWHAEP7, YWHAG, YWHAH, YWHAH-AS1, YWHAQ, YWHAQP5, YWHAQP7,
YWHAZ, YY1, YY1AP1, Y_RNA, Z68871.1, Z69666.1, Z69733.1, Z73495.1, Z82185.1, Z82198.1, Z82214.1, Z82217.1, Z82243.1, Z82244.1, Z82244.2, Z83839.2, Z83851.1, Z83851.2, Z93241.1, Z93930.2, Z93930.3, Z94721.1, Z95114.4, Z95624.1, Z97198.1,
Z97205.1, Z97205.2, Z97652.1, Z97653.1, Z97989.1, Z98259.1, Z98742.1, Z98747.1, Z98749.1, Z98752.1, Z98752.4, Z98884.1, Z98884.2, Z98949.3, Z99289.2, Z99572.1, Z99716.1, Z99758.1, Z99774.1, Z99916.1, Z99943.1, ZACN, ZAN, ZAP70, ZAR1,
ZAR1L, ZBBX, ZBED1, ZBED11, ZBED2, ZBED3, ZBED3-AS1, ZBED4, ZBED5, ZBED5-AS1, ZBED6, ZBED8, ZBED8L, ZBP1, ZBTB1, ZBTB10, ZBTB11, ZBTB11-AS1, ZBTB12, ZBTB14, ZBTB16, ZBTB17, ZBTB18, ZBTB2, ZBTB20,
ZBTB20-AS3, ZBTB20-AS4, ZBTB20-AS5, ZBTB21, ZBTB22, ZBTB24, ZBTB24-DT, ZBTB25, ZBTB26, ZBTB3, ZBTB32, ZBTB33, ZBTB34, ZBTB35, ZBTB37, ZBTB38, ZBTB39, ZBTB4, ZBTB40, ZBTB41, ZBTB42, ZBTB43, ZBTB44, ZBTB44-DT, ZBTB45,
ZBTB46, ZBTB47, ZBTB48, ZBTB49, ZBTB5, ZBTB6, ZBTB7A, ZBTB7B, ZBTB7C, ZBTB8A, ZBTB8B, ZBTB9, ZC2HC1A, ZC2HC1C, ZC3H10, ZC3H11A, ZC3H11D, ZC3H12A, ZC3H12C, ZC3H12D, ZC3H13, ZC3H14, ZC3H15, ZC3H18, ZC3H3,
ZC3H4, ZC3H6, ZC3H7A, ZC3H7B, ZC3H8, ZC3HAV1, ZC3HAV1L, ZC3HC1, ZC4H2, ZCCHC10, ZCCHC13, ZCCHC14, ZCCHC17, ZCCHC18, ZCCHC2, ZCCHC24, ZCCHC3, ZCCHC4, ZCCHC7, ZCCHC8, ZCCHC9, ZCRB1, ZCWPW1, ZCWPW2, ZDBF2,
ZDHHC1, ZDHHC11, ZDHHC11B, ZDHHC12, ZDHHC13, ZDHHC14, ZDHHC15, ZDHHC16, ZDHHC17, ZDHHC18, ZDHHC19, ZDHHC1P1, ZDHHC2, ZDHHC20, ZDHHC20P1, ZDHHC20P3, ZDHHC21, ZDHHC22, ZDHHC23, ZDHHC24, ZDHHC3, ZDHHC4, ZDHHC4P1, ZDHHC5, ZDHHC6,
ZDHHC7, ZDHHC8, ZDHHC8BP, ZDHHC9, ZEB1, ZEB1-AS1, ZEB2, ZEB2-AS1, ZEB2P1, ZER1, ZFAND1, ZFAND2A, ZFAND2A-DT, ZFAND2AP2, ZFAND2B, ZFAND3, ZFAND3-DT, ZFAND4, ZFAND5, ZFAND6, ZFAS1, ZFAT, ZFAT-AS1, ZFC3H1, ZFHX2,
ZFHX3, ZFHX3-AS1, ZFHX4, ZFHX4-AS1, ZFP1, ZFP14, ZFP2, ZFP28, ZFP28-DT, ZFP3, ZFP3-DT, ZFP30, ZFP36, ZFP36L1, ZFP36L2, ZFP37, ZFP41, ZFP57, ZFP62, ZFP64, ZFP69, ZFP69B, ZFP82, ZFP90, ZFP91,
ZFPL1, ZFPM1, ZFPM1-AS1, ZFPM2, ZFR, ZFR2, ZFTA, ZFTRAF1, ZFX, ZFX-AS1, ZFY, ZFYVE1, ZFYVE16, ZFYVE19, ZFYVE21, ZFYVE26, ZFYVE27, ZFYVE28, ZFYVE9, ZFYVE9P1, ZG16B, ZGLP1, ZGPAT, ZGRF1, ZHX1,
ZHX1-C8orf76, ZHX2, ZHX3, ZIC1, ZIC2, ZIC3, ZIC4, ZIC5, ZIK1, ZIM2, ZIM3, ZKSCAN1, ZKSCAN2, ZKSCAN2-DT, ZKSCAN3, ZKSCAN4, ZKSCAN5, ZKSCAN7, ZKSCAN8, ZKSCAN8P2, ZMAT1, ZMAT2, ZMAT3, ZMAT4, ZMAT5,
ZMIZ1, ZMIZ1-AS1, ZMIZ2, ZMPSTE24, ZMYM1, ZMYM2, ZMYM3, ZMYM4, ZMYM5, ZMYM6, ZMYND10, ZMYND11, ZMYND12, ZMYND15, ZMYND19, ZMYND8, ZNF10, ZNF100, ZNF101, ZNF106, ZNF107, ZNF112, ZNF114, ZNF12, ZNF121,
ZNF124, ZNF132, ZNF133, ZNF134, ZNF135, ZNF136, ZNF138, ZNF14, ZNF140, ZNF141, ZNF142, ZNF143, ZNF143-AS1, ZNF146, ZNF148, ZNF155, ZNF16, ZNF160, ZNF165, ZNF169, ZNF17, ZNF174, ZNF175, ZNF177, ZNF18,
ZNF180, ZNF181, ZNF182, ZNF184, ZNF185, ZNF189, ZNF19, ZNF195, ZNF2, ZNF20, ZNF200, ZNF202, ZNF205, ZNF207, ZNF208, ZNF211, ZNF212, ZNF213, ZNF213-AS1, ZNF214, ZNF215, ZNF217, ZNF219, ZNF22, ZNF22-AS1,
ZNF221, ZNF222, ZNF223, ZNF224, ZNF225, ZNF225-AS1, ZNF226, ZNF227, ZNF229, ZNF23, ZNF230, ZNF230-DT, ZNF232, ZNF232-AS1, ZNF233, ZNF234, ZNF235, ZNF236, ZNF236-DT, ZNF239, ZNF24, ZNF248, ZNF25, ZNF25-DT, ZNF250,
ZNF251, ZNF252P, ZNF252P-AS1, ZNF253, ZNF254, ZNF256, ZNF257, ZNF26, ZNF260, ZNF263, ZNF264, ZNF266, ZNF267, ZNF268, ZNF271P, ZNF273, ZNF274, ZNF276, ZNF276-AS1, ZNF277, ZNF277-AS1, ZNF28, ZNF280A, ZNF280B, ZNF280C,
ZNF280D, ZNF281, ZNF282, ZNF283, ZNF284, ZNF285, ZNF286A, ZNF286B, ZNF287, ZNF292, ZNF295-AS1, ZNF296, ZNF3, ZNF30, ZNF300, ZNF300P1, ZNF302, ZNF304, ZNF311, ZNF316, ZNF317, ZNF318, ZNF319, ZNF32, ZNF32-AS1,
ZNF320, ZNF321P, ZNF322, ZNF324, ZNF324B, ZNF326, ZNF329, ZNF331, ZNF333, ZNF334, ZNF335, ZNF337, ZNF337-AS1, ZNF33A, ZNF33B, ZNF33CP, ZNF34, ZNF341, ZNF341-AS1, ZNF343, ZNF345, ZNF346, ZNF347, ZNF35, ZNF350,
ZNF354A, ZNF354B, ZNF354C, ZNF358, ZNF362, ZNF365, ZNF366, ZNF367, ZNF37A, ZNF37BP, ZNF382, ZNF383, ZNF384, ZNF385A, ZNF385B, ZNF385C, ZNF385D, ZNF385D-AS1, ZNF385D-AS2, ZNF391, ZNF394, ZNF395, ZNF396, ZNF397, ZNF398,
ZNF402P, ZNF407, ZNF407-AS1, ZNF408, ZNF41, ZNF410, ZNF414, ZNF415, ZNF416, ZNF417, ZNF418, ZNF419, ZNF420, ZNF423, ZNF425, ZNF426, ZNF426-DT, ZNF428, ZNF429, ZNF43, ZNF430, ZNF431, ZNF432, ZNF433, ZNF433-AS1,
ZNF436, ZNF436-AS1, ZNF438, ZNF439, ZNF44, ZNF440, ZNF441, ZNF442, ZNF443, ZNF444, ZNF445, ZNF446, ZNF449, ZNF45, ZNF451, ZNF454, ZNF460, ZNF460-AS1, ZNF461, ZNF462, ZNF467, ZNF468, ZNF469, ZNF470, ZNF470-DT,
ZNF471, ZNF473, ZNF473-AS1, ZNF473CR, ZNF474, ZNF474-AS1, ZNF475, ZNF48, ZNF480, ZNF483, ZNF484, ZNF485, ZNF486, ZNF487, ZNF488, ZNF490, ZNF491, ZNF492, ZNF493, ZNF496, ZNF497, ZNF500, ZNF501, ZNF502, ZNF503,
ZNF503-AS1, ZNF503-AS2, ZNF506, ZNF507, ZNF510, ZNF511, ZNF511-PRAP1, ZNF512, ZNF512B, ZNF513, ZNF514, ZNF516, ZNF516-AS1, ZNF516-DT, ZNF517, ZNF518A, ZNF518B, ZNF519, ZNF519P4, ZNF521, ZNF524, ZNF525, ZNF526, ZNF527, ZNF528,
ZNF528-AS1, ZNF529, ZNF529-AS1, ZNF530, ZNF532, ZNF534, ZNF536, ZNF540, ZNF541, ZNF542P, ZNF543, ZNF544, ZNF546, ZNF547, ZNF548, ZNF549, ZNF550, ZNF551, ZNF552, ZNF554, ZNF555, ZNF556, ZNF557, ZNF558, ZNF559,
ZNF559-ZNF177, ZNF560, ZNF561, ZNF561-AS1, ZNF562, ZNF563, ZNF564, ZNF565, ZNF566, ZNF566-AS1, ZNF567, ZNF568, ZNF569, ZNF56P, ZNF57, ZNF570, ZNF571, ZNF571-AS1, ZNF572, ZNF573, ZNF574, ZNF575, ZNF576, ZNF577, ZNF578,
ZNF579, ZNF580, ZNF581, ZNF582, ZNF582-DT, ZNF583, ZNF584, ZNF585A, ZNF585B, ZNF586, ZNF587, ZNF587B, ZNF589, ZNF592, ZNF593, ZNF593OS, ZNF594, ZNF594-DT, ZNF595, ZNF596, ZNF597, ZNF598, ZNF599, ZNF600, ZNF603P,
ZNF605, ZNF606, ZNF606-AS1, ZNF607, ZNF608, ZNF609, ZNF610, ZNF611, ZNF613, ZNF614, ZNF615, ZNF616, ZNF618, ZNF619, ZNF620, ZNF621, ZNF622, ZNF622P1, ZNF623, ZNF624, ZNF625, ZNF626, ZNF627, ZNF628, ZNF629,
ZNF630, ZNF638, ZNF639, ZNF641, ZNF644, ZNF646, ZNF648, ZNF649, ZNF649-AS1, ZNF652, ZNF652-AS1, ZNF653, ZNF654, ZNF655, ZNF658, ZNF66, ZNF660, ZNF662, ZNF664, ZNF665, ZNF667, ZNF667-AS1, ZNF668, ZNF669, ZNF670,
ZNF670-ZNF695, ZNF671, ZNF672, ZNF674, ZNF674-AS1, ZNF675, ZNF677, ZNF678, ZNF679, ZNF680, ZNF681, ZNF682, ZNF683, ZNF684, ZNF687, ZNF687-AS1, ZNF688, ZNF689, ZNF69, ZNF691, ZNF691-DT, ZNF692, ZNF692-DT, ZNF695, ZNF696,
ZNF697, ZNF699, ZNF7, ZNF70, ZNF700, ZNF701, ZNF702P, ZNF703, ZNF704, ZNF705A, ZNF706, ZNF708, ZNF709, ZNF71, ZNF710, ZNF710-AS1, ZNF711, ZNF713, ZNF714, ZNF717, ZNF718, ZNF721, ZNF723, ZNF724, ZNF726,
ZNF727, ZNF728, ZNF729, ZNF730, ZNF732, ZNF736, ZNF737, ZNF738, ZNF74, ZNF740, ZNF746, ZNF747, ZNF747-DT, ZNF749, ZNF75A, ZNF75D, ZNF76, ZNF761, ZNF763, ZNF764, ZNF765, ZNF766, ZNF767P, ZNF768, ZNF77,
ZNF770, ZNF771, ZNF772, ZNF773, ZNF774, ZNF775, ZNF775-AS1, ZNF776, ZNF777, ZNF778, ZNF778-DT, ZNF780A, ZNF780B, ZNF781, ZNF782, ZNF783, ZNF784, ZNF785, ZNF786, ZNF787, ZNF789, ZNF79, ZNF790, ZNF790-AS1, ZNF791,
ZNF792, ZNF793, ZNF793-AS1, ZNF799, ZNF8, ZNF8-DT, ZNF8-ERVK3-1, ZNF80, ZNF800, ZNF804A, ZNF805, ZNF808, ZNF81, ZNF813, ZNF814, ZNF816, ZNF816-ZNF321P, ZNF818P, ZNF821, ZNF823, ZNF826P, ZNF827, ZNF829, ZNF83, ZNF830,
ZNF831, ZNF833P, ZNF835, ZNF836, ZNF837, ZNF839, ZNF84, ZNF84-DT, ZNF841, ZNF843, ZNF844, ZNF845, ZNF85, ZNF850, ZNF850-DT, ZNF852, ZNF860, ZNF861P, ZNF862, ZNF865, ZNF875, ZNF878, ZNF879, ZNF880, ZNF883,
ZNF888, ZNF890P, ZNF891, ZNF892, ZNF90, ZNF91, ZNF92, ZNF93, ZNF98, ZNF99, ZNFX1, ZNG1A, ZNG1B, ZNG1E, ZNHIT1, ZNHIT2, ZNHIT3, ZNHIT6, ZNRD2, ZNRF1, ZNRF2, ZNRF3, ZP1, ZP2, ZP3,
ZP3P1, ZP3RP, ZPBP, ZPBP2, ZPLD1, ZPLD2P, ZPR1, ZRANB2, ZRANB2-DT, ZRANB3, ZRSR2, ZSCAN10, ZSCAN12, ZSCAN16, ZSCAN16-AS1, ZSCAN18, ZSCAN2, ZSCAN20, ZSCAN21, ZSCAN22, ZSCAN23, ZSCAN25, ZSCAN26, ZSCAN29, ZSCAN30,
ZSCAN31, ZSCAN32, ZSCAN5A, ZSCAN5A-AS1, ZSCAN5C, ZSCAN5DP, ZSCAN9, ZSWIM1, ZSWIM2, ZSWIM3, ZSWIM4, ZSWIM5, ZSWIM6, ZSWIM7, ZSWIM8, ZSWIM9, ZUP1, ZW10, ZWILCH, ZWINT, ZXDA, ZXDB, ZXDC, ZYG11A, ZYG11B,
ZYX, ZZEF1, ZZZ3
